# sinonasal undifferentiated carcinoma

Organism: Rattus norvegicus
Source: Alliance of Genome Resources disease annotations
Evidence codes: IEA electronic annotation

A nasal cavity carcinoma that arises from the sinonasal tract and that is characterized by the presence of small to medium size malignant cells.

Associated genes (1):
- Smarcb1 (SWI/SNF related BAF chromatin remodeling complex subunit B1): marker via orthology, IEA based on SMARCB1 (Hsa)

Identifier: DOID:0080799
Parent terms: is a paranasal sinus cancer; is a nasal cavity carcinoma
